Organism: Homo sapiens
Source: Enrichr library ENCODE TF ChIP-seq 2015
Set type: target genes near binding peaks of a transcription factor in ChIP experiments
Resource: http://genome.ucsc.edu/ENCODE/downloads.html

Genes (2000):
AASDH, ABCA2, ABCB10, ABCB8, ABCC10, ABCC13, ABCG2, ABHD14A, ABHD14A-ACY1, ABHD2, ABHD3, ABHD5, ABTB2, ACAD10, ACAP3, ACAT1, ACBD3, ACBD6, ACLY, ACOT13, ACOT9, ACP2, ACSL4, ACSM3, ACTN3,
ACTR1B, ACTR2, ADA, ADAM15, ADAM17, ADAMTS14, ADAMTS3, ADAMTS6, ADAMTSL5, ADCK5, ADD1, ADISSP, ADORA2B, ADSS2, ADTRP, AFDN-DT, AFMID, AGA, AGBL3, AGO3, AGPAT2, AHI1-DT, AIFM3, AIG1, AK8,
AKAP1, AKIRIN1, AKIRIN2, AKR1A1, ALAD, ALAS2, ALDH2, ALDOC, ALG3, ALKBH5, ALKBH6, ALKBH7, ALOX5, AMOTL1, AMPD2, AMZ2P1, ANAPC16, ANAPC4, ANG, ANKIB1, ANKRD11, ANKRD13C, ANKRD13C-DT, ANKRD13D, ANKRD30BL,
ANKRD40, ANKRD42, ANO10, ANP32E, ANTKMT, ANTXR2, ANXA11, ANXA5, AOPEP, AP1AR, AP4B1, AP5S1, APC, APEX1, APH1A, APH1B, APOC1P1, APOO, APPBP2, APPL2, ARF6, ARFGAP2, ARFRP1, ARHGDIG, ARHGEF1,
ARHGEF12, ARHGEF16, ARHGEF19, ARID4B, ARL2, ARL2-SNX15, ARL2BP, ARL6IP1, ARL6IP5, ARPC4, ARPC4-TTLL3, ARRDC1-AS1, ARRDC2, ARVCF, ASAP2, ASB11, ASB16-AS1, ASB6, ASF1A, ASH2L, ASIC1, ASXL1, ASXL2, ATAD2B, ATF1,
ATL1, ATL3, ATOX1, ATP1B2, ATP2A2, ATP5MG, ATP5PO, ATP6V0B, ATP6V0D1, ATP6V0E1, ATP6V0E2, ATP6V1C1, ATP6V1E1, ATP6V1F, ATP7B, ATP8B3, AUNIP, AVPI1, AXL, AZI2, B4GALT1, B4GALT3, B4GALT5, BAG2, BATF2,
BAZ2A, BBLN, BBS9, BCAP29, BCAS4, BCAT1, BCAT2, BCL3, BCL9L, BCLAF1, BICD1, BLOC1S6, BLTP2, BLTP3A, BMF, BMI1, BNIP2, BNIP3, BRAP, BRD3, BRF1, BRPF3, BTF3L4, BYSL, C10orf71,
C11orf71, C11orf91, C19orf25, C19orf47, C19orf73, C1GALT1, C1orf159, C1orf220, C1orf50, C22orf39, C4orf46, C6orf62, C6orf89, C8G, C9orf78, CA11, CAB39L, CACNB3, CACTIN-AS1, CAD, CAHM, CAMK1, CAND2, CANT1, CAPN11,
CAPN5, CAPN7, CAPNS1, CAPRIN1, CARD9, CARHSP1, CASKIN1, CASKIN2, CASP2, CBARP, CBFA2T3, CBFB, CBS, CBX3P2, CC2D1B, CCAR1, CCDC102A, CCDC106, CCDC137, CCDC138, CCDC163, CCDC18, CCDC180, CCDC47, CCDC78,
CCDC8, CCDC87, CCL24, CCNB2, CCND1, CCS, CCSAP, CCSER2, CD2BP2, CD52, CD55, CD58, CD63, CD79A, CD99L2, CDC27, CDC34, CDC42BPG, CDC42EP2, CDC7, CDCA4, CDCA8, CDHR2, CDIPT, CDK2,
CDK2AP2, CDK5RAP3, CEBPE, CEBPG, CENPC, CENPK, CENPL, CENPO, CENPP, CEP120, CEP162, CEP170, CEP19, CEP250, CEP68, CEP83, CEP85L, CEP95, CERS5, CERS6, CERT1, CFAP298, CFAP57, CHAF1A, CHAMP1,
CHCHD1, CHCHD3, CHCHD4, CHP2, CHRAC1, CHST14, CIAO2A, CIAO3, CIB1, CIB2, CIRSR, CISD2, CIZ1, CLCN2, CLEC11A, CLIC4, CLIP2, CLN3, CLPB, CLSPN, CLTB, CLTCL1, CMBL, CMIP, CMPK1,
CNIH4, CNN1, CNOT4, CNPY3, CNPY4, CNTROB, COASY, COL6A1, COL6A4P1, COMMD7, COMT, COMTD1, COPG2, COPS4, COQ4, COX11, COX14, CPEB1, CPEB2, CPNE3, CPQ, CPSF1, CPSF2, CPT2, CPXM1,
CR1L, CRACR2B, CREB3L2, CREBRF, CRELD1, CRIPT, CRISPLD2, CRKL, CRNDE, CRYBB1, CSGALNACT2, CSK, CSNK1E, CSNK1G1, CSNK1G2, CSRP1, CSTB, CTCF, CTDSP1, CTF1, CTNNBIP1, CTPS1, CTR9, CTSC, CTSD,
CTSH, CTSL, CTSV, CTTNBP2NL, CTU1, CUL7, CUTA, CXCL2, CXCL3, CXorf58, CXXC5, CYB561, CYBA, CYBRD1, CYP4V2, CYRIB, D2HGDH, DARS2, DAZAP2, DBF4, DBNDD1, DBNDD2, DBP, DCAF10, DCAF11,
DCAF17, DCAF7, DCAF8, DCLRE1B, DCP2, DCUN1D2, DDHD2, DDIAS, DDIT3, DDIT4, DDX17, DDX21, DDX39B, DDX3X, DDX5, DDX50, DDX54, DDX55, DDX59, DDX6, DECR1, DEDD, DEDD2, DEGS1, DELE1,
DENND1A, DEPDC1B, DGAT2, DGCR2, DGCR5, DGCR6L, DGCR8, DGKA, DHH, DHRS12, DHRS13, DHX9, DIAPH1, DIPK1B, DIPK2A, DIS3L, DIXDC1, DLAT, DLD, DLG1, DLG5, DLK2, DLL4, DLST, DLX1,
DMBX1, DNA2, DNAAF2, DNAJB2, DNAJB4, DNAJB9, DNAJC14, DNAJC16, DNAJC22, DNAJC27, DNAJC27-AS1, DNAJC28, DNAJC9, DNAJC9-AS1, DNASE2, DNM1, DNMT3B, DNPH1, DNTTIP1, DOCK11, DOCK6, DOLPP1, DPF2, DPF3, DPH6,
DPH7, DPP8, DPY19L4, DRAM1, DRC7, DRC9, DRG2, DSTNP2, DTD1, DTL, DTNBP1, DTWD2, DUSP12, DYM, DYNC2I2, DYNLL1, DYNLT2B, DYRK1A, DYRK3, E4F1, EARS2, EBI3, EBNA1BP2, EBPL, ECD,
ECE1, ECE2, ECH1, EDEM1, EEF1A1, EEF1AKMT3, EEIG2, EFL1, EFNA1, EGFL7, EHHADH, EHMT1, EIF2B5, EIF2S3, EIF3I, EIF4EBP2, EIF4G3, EIF5A2, ELK4, ELMO2, EME2, EMILIN2, EML3, EMP3, ENC1,
ENDOG, ENKUR, ENOSF1, ENTPD4, EP400, EPB41, EPCIP-AS1, EPHB4, EPOR, EPS8L2, ERBB3, ERCC6, ERG28, ERI2, ERLIN1, ERLIN2, ERMAP, ESD, ESS2, ETFB, ETFDH, ETV2, ETV4, EVA1B, EXD1,
EXD3, EXOC4, EXOC8, EXOSC4, EXOSC7, EXPH5, EZH2, F2R, F2RL3, FAAP20, FADS1, FAM117A, FAM149B1, FAM171A2, FAM234A, FAM43A, FAM8A1, FANCD2OS, FANCM, FASTK, FASTKD5, FBLN2, FBXL8, FBXO42, FBXO6,
FBXO9, FBXW4P1, FBXW5, FBXW7, FCHO1, FCHO2, FCSK, FDFT1, FECH, FGD2, FGF5, FGFR4, FHOD1, FIBCD1, FKBP7, FLJ40852, FLJ44511, FLNC, FLT3LG, FLVCR1, FLVCR1-DT, FLYWCH2, FMC1, FN3K, FOSL1,
FOXA3, FOXD2, FOXN2, FPGS, FRG1, FRG1BP, FRMD8, FSIP1, FUS, FUT2BP, FYCO1, FYTTD1, FZD1, FZR1, GABBR2, GABPB1, GABPB1-IT1, GABRE, GADD45B, GAL3ST4, GALNT12, GAN, GAPVD1, GAS2L1, GBGT1,
GCH1, GCHFR, GCKR, GDI2, GDPD1, GDPD3, GEMIN7, GEMIN8P4, GFOD1, GGH, GGN, GGPS1, GHRL, GINM1, GLI4, GLUD1, GMDS, GMNN, GMPR, GNAZ, GNB1L, GNG10, GNG12, GNG5, GNPDA1,
GOLGA2, GOLM2, GON4L, GON7, GORAB, GPAT3, GPAT4, GPATCH11, GPBP1L1, GPC5, GPC6, GPHN, GPR107, GPR84, GPRC5B, GPRC5C, GPRIN1, GPX4, GRB2, GRHL1, GRK4, GRTP1, GSS, GSTM2, GSTP1,
GTF2H5, GXYLT1, GYPC, H1-4, H2AC20, H2BC21, H4C2, H4C9, HAGHL, HAPSTR1, HAT1, HAUS3, HAUS4, HBBP1, HBEGF, HBQ1, HCG25, HDAC11, HDDC2, HDDC3, HEATR3, HEATR5A, HEATR5B, HEMK1, HEMK2,
HES1, HES3, HES4, HEY2, HIBADH, HILPDA, HIP1, HIPK2, HIPK3, HIRA, HJV, HLA-E, HMBOX1, HMG20B, HMGN2, HMGN4, HMOX2, HNRNPM, HNRNPU, HOOK3, HOXB4, HOXB6, HP1BP3, HPCA, HPRT1,
HPS3, HPS4, HRC, HSF2BP, HSP90AB1, HSPB1, HYKK, IARS1, IBTK, ICAM1, ICAM4, ID1, IDH2, IDUA, IER2, IER3, IFI30, IFT140, IFT57, IGF2BP1, IGSF3, IL10RB, IL15RA, IL27RA, IL40,
IMP3, IMP4, ING3, INHA, INO80C, INPP5B, INPP5E, INPPL1, INTS14, INTS15, INTS6, INTS7, INTS9, IPO13, IPO9, IRF1, ISCA2, ISOC1, ISOC2, ITGA2B, ITGAV, ITGB3, ITPK1, ITPKA, JAK2,
JARID2, JUNB, KANK2, KAT2B, KBTBD2, KCNN1, KCNN4, KCTD13, KCTD15, KCTD20, KDELR2, KDM1A, KDM2B, KDM3B, KDM4C, KDM7A, KEAP1, KEL, KHK, KIAA0586, KIAA1143, KIAA1549, KIAA1958, KIF15, KIFBP,
KLHDC10, KLHDC3, KLHL17, KLHL20, KLHL22, KLHL23, KLHL41, KMT5A, KNOP1, KNTC1, KPNB1, KRCC1, KRIT1, KRT2, KSR1, L3MBTL3, LAMB1, LAMB4, LARP4, LARS2, LASP1, LCTL, LDAF1, LDHD, LEPROTL1,
LETM1, LETM2, LGALS12, LIMA1, LIMS1, LIN28B, LIN54, LINC-PINT, LINC00339, LINC00482, LINC01011, LINC01433, LIPT1, LMAN2L, LMLN, LMNA, LMNB1, LMTK3, LNPEP, LOC100128822, LOC100128881, LOC100129726, LOC100129845, LOC100130015, LOC100130557,
LOC100130581, LOC100130880, LOC100131096, LOC100131496, LOC100133315, LOC100133445, LOC100134229, LOC100270746, LOC100286938, LOC100287177, LOC100288432, LOC100499484, LOC100505648, LOC100505666, LOC100505783, LOC100505826, LOC100505933, LOC100506023, LOC100506068, LOC100506599, LOC100506866, LOC100506874, LOC100507086, LOC100507173, LOC100507246,
LOC100507466, LOC100507557, LOC100507605, LOC100652739, LOC144486, LOC145783, LOC147646, LOC147727, LOC150185, LOC150197, LOC153684, LOC202781, LOC220906, LOC253039, LOC283050, LOC283104, LOC283922, LOC284751, LOC284801, LOC285375, LOC338651, LOC386597, LOC400752, LOC400891, LOC401109,
LOC440356, LOC440600, LOC643723, LOC643770, LOC644246, LOC647323, LOC648691, LOC727710, LOC730101, LOC81691, LONRF1, LPAR5, LPGAT1, LPIN2, LPXN, LRBA, LRCH3, LRIF1, LRIG2, LRP11, LRP4, LRRC20, LRRC25, LRRC41, LRRC4B,
LRRC8B, LRRC8D, LRRC8E, LRRFIP2, LRTOMT, LSM12, LSM4, LTK, LUC7L2, LY6E, LY6E-DT, LYL1, LYPLAL1, LYSMD1, LZTR1, LZTS2, MACIR, MACROD1, MADCAM1, MAEA, MAFG, MAFG-AS1, MAGI3, MAK, MALAT1,
MAN1A2, MAN1C1, MAN2A1, MANBAL, MAP2K1, MAP2K3, MAP2K5, MAP3K1, MAP3K11, MAP3K12, MAP3K5, MAP3K6, MAP4K5, MAPK1, MAPK14, MAPK9, MAPKBP1, MAPRE2, MARCHF3, MARK3, MAST2, MCCC1, MCL1, MCU, MCUR1,
MDK, MDM2, MDM4, ME1, MEA1, MEAF6, MEAK7, MECR, MED13, MED20, MED22, MELTF, METAP1D, METTL1, METTL21A, METTL4, MGC16703, MGST3, MIB2, MICU1, MICU2, MIDN, MIF4GD, MIGA2, MIMS1,
MINDY4, MIR1204, MIR1286, MIR1292, MIR148B, MIR1914, MIR1915, MIR1915HG, MIR196A1, MIR199B, MIR22, MIR301B, MIR3154, MIR3188, MIR3193, MIR330, MIR3610, MIR3678, MIR3687, MIR3936HG, MIR4252, MIR4257, MIR4273, MIR4322, MIR4492,
MIR4519, MIR4690, MIR4706, MIR4707, MIR4710, MIR4761, MIR4781, MIR497HG, MIR622, MIR648, MIR663B, MIS18BP1, MITF, MKNK1, MKNK2, MKRN1, MKRN2, MLLT10, MMACHC, MMADHC, MOB3C, MOSPD3, MPC1, MPPE1, MPV17,
MPV17L2, MPZL1, MPZL3, MRPL12, MRPL14, MRPL23-AS1, MRPL24, MRPL34, MRPL41, MRPL48, MRPL52, MRPL55, MRPS2, MRPS25, MRPS26, MRPS34, MSH2, MSLNL, MSRB1, MT2A, MTA2, MTCH1, MTDH, MTFP1, MTFR1L,
MTIF2, MTIF3, MTMR10, MTMR14, MUC1, MUTYH, MVD, MYD88, MYH7B, MYL12A, MYL4, MYL6, MYL6B, MYLIP, MYLK4, MYO1F, N4BP1, N4BP3, NABP2, NACA, NAGS, NALF1, NAMPT, NAP1L4, NASP,
NAXE, NBEAL2, NBN, NBPF1, NDC80, NDFIP1, NDRG2, NDUFA3, NDUFAF6, NDUFB1, NDUFB9, NDUFC2, NDUFC2-KCTD14, NDUFS5, NDUFS6, NDUFV3, NEAT1, NECAP2, NECTIN2, NEDD4L, NEIL2, NEK6, NELFA, NELFB, NFATC3,
NFE2L1, NFE2L2, NFIA, NFIC, NFS1, NFYC, NHLRC4, NHSL3, NICOL1, NINJ1, NLRX1, NME1, NME1-NME2, NMNAT1, NMNAT3, NMRAL1, NMRK1, NMT2, NNMT, NNT, NOB1, NOL3, NOL8, NOL9, NOP14,
NOP56, NOXA1, NPAS1, NPC1, NPC2, NQO1, NR0B2, NR1D1, NR1H3, NR4A1, NRBP1, NRDC, NRIP3, NRROS, NSD3, NSL1, NSMF, NT5C3A, NT5DC2, NT5DC3, NTAN1, NUDCD2, NUDT18, NUDT8, NUDT9,
NUMA1, NUP133, NUP214, NUP43, NUSAP1, NUTF2, NXPH4, OCEL1, OCIAD1, OFD1, OGG1, OIP5, OIP5-AS1, OLA1, OPA3, OPLAH, OPRL1, OSBPL6, OSER1, OSGEP, OSGIN1, OSTF1, OXLD1, OXSR1, P2RX6,
P2RX6P, P3H1, P4HA1, PA2G4, PACS2, PACSIN3, PAFAH2, PAICS, PAIP1, PALM, PAN2, PANK3, PAQR7, PARD6B, PARP1, PARP16, PATL1, PAXBP1, PAXIP1, PBLD, PCK2, PCMT1, PCNP, PDCL, PDE4A,
PDGFA, PDIA4, PDK1, PDK2, PDLIM5, PDP2, PDSS2, PDXK, PEX26, PFKFB3, PFKL, PFKP, PGD, PGPEP1, PHETA1, PHF1, PHF12, PHF19, PHF6, PHLDA2, PHTF1, PI4KA, PIAS1, PIAS3, PIEZO1,
PIGB, PIGF, PIGV, PIGX, PIK3AP1, PINK1, PIP4K2A, PITPNC1, PJA2, PKN3, PLA2G12A, PLA2G15, PLAGL1, PLBD2, PLCG2, PLD3, PLD6, PLEC, PLEKHA3, PLEKHA4, PLEKHA8, PLEKHG2, PLEKHH3, PLEKHO1, PLEKHO2,
PLIN3, PLK1, PLOD1, PLOD3, PLPPR3, PMEL, PNKP, PNP, POFUT4, POLE, POLG, POLH, POLK, POLR2I, POMT1, PPAT, PPBPP2, PPDPF, PPFIA3, PPIF, PPIL2, PPIL6, PPM1D, PPM1F, PPM1L,
PPP1CC, PPP1R12A, PPP1R14A, PPP1R16B, PPP1R3B, PPP1R3D, PPP1R3E, PPP2R5A, PPP3CA, PPP3CA-DT, PPP3CB, PPP4C, PPP4R1, PPWD1, PRAME, PRCD, PRCP, PRDM15, PRDX6, PRELID3A, PRICKLE4, PRKAA1, PRKAB2, PRKAR1A, PRKCD,
PRKD2, PRKX, PRMT2, PRMT2IP, PRPF3, PRPF6, PRPH, PRPSAP1, PRR14, PRRT3, PRRT4, PRXL2C, PSAT1, PSEN2, PSMA4, PSMA5, PSMB10, PSMB5, PSMD5, PSMG1, PTBP3, PTCH1, PTGER3, PTGES3, PTGR1,
PTK2B, PTP4A2, PTPN23, PTPRS, PTRHD1, PTTG1IP, PUM1, PUS7, PUSL1, PWP2, PXDC1, PXMP2, PXMP4, PXT1, PYCR1, PYCR3, PYDC1, PYY, QRFP, QSER1, RAB11A, RAB11B, RAB1A, RAB1B, RAB29,
RAB2A, RAB32, RAB36, RAB3A, RAB5A, RAB8A, RAB8B, RABAC1, RABEP2, RABEPK, RABIF, RABL6, RAD17, RAD21, RAD21-AS1, RAD51, RAD54L, RAD9A, RAI14, RALA, RALGPS2, RANBP1, RANBP3, RAPGEF3, RAPGEF6,
RASGRP2, RASL11A, RBBP5, RBL1, RBL2, RBM14, RBM14-RBM4, RBM15, RBM33, RBSN, RBX1, RCC2, RCOR1, RCOR2, RDH11, REEP5, RFC1, RFC4, RFESD, RFX1, RGL2, RHOV, RIC1, RIF1, RILPL2,
RIPK2, RIT1, RITA1, RMC1, RMDN1, RMND5B, RNASE1, RNASE4, RNASE7, RNASEL, RNASET2, RND3, RNF121, RNF122, RNF130, RNF138, RNF139, RNF145, RNF182, RNF19A, RNF213, RNF34, RNF41, RNF44, RNPEP,
RNU11, RNU12, RNU6ATAC, ROCK1, ROCK1P1, ROM1, ROMO1, RPA2, RPL10A, RPL18, RPL22, RPL7A, RPS14, RPS27L, RPS6KA1, RPS6KA4, RPS6KC1, RPS7, RPSA, RPUSD3, RRAGC, RREB1, RRM2B, RRP1B, RSAD1,
RSPH14, RSRC2, RSRP1, RTL10, RUBCN, RUNX1, RUSC1-AS1, RUSC2, RUSF1, S100A5, S100PBP, S1PR2, SAP30L, SAP30L-AS1, SARS2, SASS6, SAT1, SAXO2, SBNO2, SCAI, SCAP, SCARNA2, SCD, SCNM1, SCO2,
SCRN3, SCRT2, SDC4, SDE2, SDF2L1, SDHAF1, SDS, SDSL, SEC13, SEC24C, SEH1L, SELENOW, SERAC1, SERBP1, SERGEF, SERPINB6, SERPIND1, SETD1A, SETD1B, SETD5, SETD6, SETD7, SETDB2, SF3A3, SF3B4,
SFPQ, SFT2D2, SGK2, SGMS1, SGSM1, SH2B1, SH2B3, SH2D2A, SH2D3A, SHFL, SHISA5, SHLD2, SIPA1, SIRT4, SKIDA1, SLAIN2, SLC10A4, SLC12A4, SLC16A5, SLC19A2, SLC22A5, SLC25A16, SLC25A24, SLC25A30, SLC25A35,
SLC25A39, SLC25A40, SLC25A45, SLC26A1, SLC27A2, SLC27A4, SLC29A2, SLC2A12, SLC30A10, SLC30A3, SLC33A2, SLC35D1, SLC35D2, SLC37A3, SLC39A13, SLC39A3, SLC45A4, SLC60A2, SLC6A20, SLC7A6, SLC8B1, SLC9B1, SLC9D1, SLTM, SMAD5,
SMAD9, SMARCC1, SMG9, SMIM13, SMIM19, SMIM20, SMPD1, SMPD2, SNAI1, SNAI3, SNAI3-AS1, SNAP29, SNAPC1, SNCG, SND1, SNHG12, SNHG6, SNORA28, SNORA50C, SNORA64, SNORA72, SNORD100, SNORD104, SNORD15A, SNORD1C,
SNORD53, SNRNP40, SNUPN, SNX15, SNX16, SNX17, SNX3, SNX30, SNX9, SOCS3, SOD2, SORD, SOS2, SOX18, SP4, SP5, SP9, SPACA9, SPAG5, SPAG5-AS1, SPAG9, SPATA20, SPATA2L, SPATC1L, SPC24,
SPCS2, SPDL1, SPG7, SPHK1, SPHK2, SPI1, SPIDR, SPINDOC, SPIRE1, SPMIP8, SPOCD1, SPOP, SPOPL, SPPL2A, SPRED1, SPRTN, SPRY2, SPRYD7, SPTSSA, SQLE, SRCAP, SRF, SRM, SRPK1, SRRD,
SRSF1, SRSF3, SRSF7, SRSF9, SRXN1, SS18, SSBP1, SSPOP, SSR1, ST6GALNAC6, ST7-AS1, ST7-OT4, ST8SIA6, STAR, STAT2, STAT6, STAU2, STING1, STK11, STK38, STK4, STKLD1, STMP1, STOX1, STRA6,
STRIP1, STRIP2, STX5, STXBP4, SUCLA2, SUN1, SUOX, SURF4, SUSD3, SVBP, SVIP, SWI5, SYCP2L, SYF2, SYNC, SYNCRIP, SYNGAP1, SYNJ2, SYPL1, SYTL1, SYVN1, SZRD1, TACC3, TADA3, TAF1B,
TAF4, TAF6, TAF9, TAL1, TATDN1, TATDN2, TATDN3, TBC1D2, TBC1D22B, TBC1D5, TBCA, TBX1, TBXA2R, TBXAS1, TCEANC2, TCF12, TDP2, TDRD7, TEAD2, TEC, TELO2, TENT4A, TERF2, TESK1, TESK2,
TEX2, TFAP4, TFB1M, TFR2, TFRC, TGIF2, THAP3, THAP5, THAP7, THAP7-AS1, THBS3, THEMIS2, THNSL1, THRAP3, THUMPD1, TICRR, TIMM9, TIMP1, TINAGL1, TK1, TLCD4-RWDD3, TLE2, TLR5, TM6SF1, TM9SF2,
TM9SF3, TMBIM6, TMC4, TMED5, TMEM120A, TMEM120B, TMEM126A, TMEM129, TMEM140, TMEM145, TMEM14C, TMEM161A, TMEM167B, TMEM17, TMEM192, TMEM198B, TMEM200B, TMEM209, TMEM214, TMEM219, TMEM234, TMEM242, TMEM259, TMEM267, TMEM273,
TMEM35B, TMEM39B, TMEM43, TMEM50B, TMEM51, TMEM51-AS1, TMEM53, TMEM54, TMEM63B, TMEM97, TMLHE, TMPO, TMTC4, TMUB1, TMUB2, TNFRSF1A, TNPO1, TNS2, TOB2, TOB2P1, TOE1, TOMM34, TOMM6, TONSL, TOP1MT,
TOP3B, TOP6BL, TOPORS, TOR1AIP1, TPM2, TPP2, TPRA1, TPTEP1, TRADD, TRAF5, TRAFD1, TRAPPC2, TRAPPC5, TRIM14, TRIM33, TRIM35, TRIM45, TRIM47, TRIM58, TRIM59, TRIM7, TRIP12, TRIR, TRMO, TRMT1,
TRMT2A, TRNAU1AP, TRPM4, TRPM7, TRUB2, TSEN54, TSGA10, TSPAN31, TSSK2, TTBK2, TTLL5, TUBA1A, TUBB6, TUBGCP4, TUFM, TUT4, TXLNA, TXN, TXNDC2, TXNRD2, TYMS, TYMSOS, TYROBP, UBAC2-AS1, UBALD2,
UBAP2, UBASH3A, UBE2D2, UBE2D3, UBE2G2, UBE2I, UBE2J1, UBE2K, UBE2Q2P1, UBE2R2, UBE2V2, UBFD1, UBOX5, UBP1, UBQLN1, UBR1, UBR2, UBR4, UBR5, UBR7, UBXN11, UBXN4, UBXN7, UCA1, UCP2,
UFD1, UGCG, UHRF1, UIMC1, ULBP1, ULK3, UNC13D, UPF3A, UQCC2, UROS, USO1, USP14, USP20, USP3, USP46, USP53, USPL1, UVRAG, VANGL1, VAT1, VAV1, VAV2, VCF2, VDAC2, VPS13D,
VPS26A, VPS33B, VPS35L, VPS37C, VPS37D, VPS39, VSTM4, VTI1B, WAC, WAS, WDR53, WDTC1, WFDC3, WIPF3, WNT11, WTAP, WWC2, WWC2-AS2, XKR7, XPO5, XRRA1, XXYLT1, XYLB, YDJC, YES1,
YIF1A, YIPF1, YPEL1, YTHDF2, YWHAG, ZAP70, ZBTB21, ZBTB26, ZBTB35, ZBTB47, ZBTB48, ZBTB5, ZC3H15, ZC3H18, ZC3H6, ZC3HAV1, ZC3HC1, ZCCHC17, ZDHHC13, ZDHHC14, ZDHHC24, ZDHHC3, ZDHHC7, ZDHHC8, ZER1,
ZFAND6, ZFP36L1, ZFP41, ZFP69, ZFP69B, ZFYVE9, ZGPAT, ZHX1, ZHX1-C8orf76, ZKSCAN2, ZKSCAN3, ZKSCAN8, ZMAT3, ZMYND19, ZNF12, ZNF174, ZNF175, ZNF19, ZNF197, ZNF204P, ZNF212, ZNF239, ZNF24, ZNF251, ZNF280A,
ZNF282, ZNF292, ZNF296, ZNF322, ZNF326, ZNF34, ZNF346, ZNF391, ZNF398, ZNF414, ZNF425, ZNF467, ZNF48, ZNF485, ZNF512, ZNF512B, ZNF517, ZNF546, ZNF548, ZNF564, ZNF593, ZNF595, ZNF600, ZNF619, ZNF620,
ZNF672, ZNF697, ZNF718, ZNF74, ZNF746, ZNF76, ZNF767P, ZNF770, ZNF775, ZNF777, ZNF778, ZNF785, ZNF786, ZNF823, ZNF846, ZNHIT1, ZP3, ZSCAN12, ZSCAN22, ZSCAN25, ZSCAN26, ZSCAN32, ZSWIM4, ZYG11A, ZYX

Gene list: CHD4 K562 hg19
